Organism: Rattus norvegicus
Source: Gene Ontology annotations
Aspect: biological process
Evidence codes: IEA electronic annotation; ISO sequence orthology; ISS sequence or structural similarity

Genes annotated directly (3):
- Tfeb (transcription factor EB): involved in, IEA; ISO
- Laptm4b (lysosomal protein transmembrane 4 beta): involved in, ISS; ISO
- Mtor (mechanistic target of rapamycin kinase): involved in, ISS; ISO

Genes annotated directly: acts upstream of or within, ISO (4):
Trex1, Tmem106b, Grn, Spns1

Further genes annotated to more specific terms (8):
Gabarap Flcn Ppp3cb Becn1 Fnip1 Sting1 Irgm Mcoln1

GO term: regulation of lysosome organization
Any process that modulates the frequency, rate or extent of lysosome organization.
Identifier: GO:1905671
Synonyms: regulation of lysosome organisation
Parent terms: is a regulation of vacuole organization
Regulates: regulates lysosome organization
Child terms with annotated genes: negative regulation of lysosome organization (4); positive regulation of lysosome organization (6)
